Set: hsa-miR-3152-3p
Species: Homo sapiens
Database: Harmonizome dataset TargetScan Predicted Conserved microRNA Targets
Link: http://www.targetscan.org/cgi-bin/targetscan/vert_70/targetscan.cgi?mirg=hsa-miR-3152-3p
Set type: microRNA
Association: target gene-microRNA associations predicted using conserved miRNA seed sequences
Measurement: association by computational motif search

Genes (146):
YAF2 ZDHHC2 ECM2 TDRD6 KCNA7 EMX2 GOSR1 MEGF9 SLMAP ZNRF3 ZNF853 USO1 GORAB JAM3 ABCE1 RANBP10 ASPH COL4A1 WWTR1 L3MBTL1 LRRTM2 ADAM9 SH2D4B TCOF1 SPEN
FGF2 TSC1 PLOD2 PRKAB2 SEPTIN7 HEATR5A STAU2 USP54 HIF1A ADAMTS6 CPT1A CASKIN2 ATP2A2 IER5 VAMP3 TENM4 RHPN2 ANK2 P4HA1 TSC22D2 SPTBN1 PBX1 TESK1 DPP10 MRPS25
AVPI1 STAG3L4 RNF144A LRP2BP IGF2BP3 CSDC2 TMEM167A LRP1 RNF39 MBTD1 ANTXR2 ILRUN CADM4 INPP5B GDF10 FAM219A RAB14 GALNT13 SUSD5 SH3PXD2B PLPP3 ENPP6 ARL2 CYP46A1 CPEB4
TPCN1 EFNB2 RMND5A YY1 EIF4H ERICH3 ELAVL1 TGFBR1 YTHDF3 VEGFA BACE1 AGFG1 GPAT4 HOPX RERE ARMC10 SLCO3A1 DNAJC21 PTPN20 FZD5 HMGB1 NUFIP2 APP MMAB CIC
XPR1 STX16 RILPL1 FOXP2 KCNJ10 KLF6 RANBP17 GAB1 GPRC5B ARIH2 VPS54 CRKL PCDH9 NCOR1 PPM1A CCND1 BSN MTMR4 DSTYK CPEB2 ENAH CREBZF CBL DSEL CUX1
MGA LRCH1 RIMS1 NPTX1 TAOK1 BNC2 MR1 ZNF24 LDLRAD4 PIK3C2A RUNX1T1 BEND4 ELAVL2 SCAMP1 MTMR3 NFAT5 ISLR2 FOXN3 OPCML VAPB DLG2
